Organism: Homo sapiens
Source: Enrichr library Rummagene kinases
Set type: gene sets mined from supplementary tables of open-access papers
Resource: https://rummagene.com/

Genes (1882):
CHTF18 CAT RPUSD3 RANBP1 CEP95 HIBCH TTC4 TMX2 TRIP13 RPL36A S100A10 ZNF185 RPL23 TOLLIP TGM1 APOBEC3F ACOX3 CARHSP1 ARHGEF39 RHOA PTBP1 PRKDC NRAS MRTO4 TBL3
SRRM1 PWP2 RPL28 HDHD5 PSMC1 SKIC3 PPP2R2A PSMC3 TIMP3 H2AC4 CWC22 ST13 DDX39B AP2B1 ANP32E EIF2S3B LMNB1 SDHA CPA4 THRAP3 ETF1 TGM5 RIC8A ADD1 S100A7
FLII TBCEL SRPRB RWDD1 PIGR COPS2 CELF1 PITPNA RPS24 PGAM1 NUF2 YARS1 EIF3L PYCR1 EXOC4 SNX5 TOP1 NDRG1 KIF4A NUDT1 CDK1 HNRNPAB CCDC6 RFC2 MISP
WDR18 DAP3 CEP63 DDX19B MAGEA9 CRNN RACGAP1 ESYT1 ARL1 EIF6 SRI RBM39 NDUFS7 AP2S1 KHDRBS1 DNAJC7 CFL1 RPS11 HSD17B4 RPS26P11 FHOD1 ELP3 RPA1 NHP2 PRPS2
RAB5C GPC1 SRPK1 GYS1 PKP3 GNL1 SPTAN1 LSM14B UBE2O FGG GNL3 ARF4 CLIC1 SF3B2 CT45A2 SMC1A IPO8 HNRNPA2B1 HARS1 SERPINB12 TSLIG3A FTSJ3 PPP6C MRPL39 MYO1C
DPYSL4 NCKAP1 KPNA6 CDK4 PDLIM4 DNM1 TRAF2 EIF3B HNRNPA1L2 SUGT1 IDE KIF23 MAP2K2 PCK2 RPS19 ASCC3 ATP5MK WDR77 USP24 ENO1 NLN DDX23 PARVA CHD4 TRMT10C
IMPDH2 RAB18 CEP350 EEF1G HNRNPCL2 ZNF512 VASP PSME4 TKFC CIP2A LRRC49 MVP APOBEC3G CBX2 AK4 PNP DLAT ACOT7 FEN1 SUCLG1 GAPDH BRD3 PCNT EWSR1 USP6
EIF3C RING1 CCT4 NUDT11 CILP NARS2 TRIP12 PRKAA1 PPP4R1 ELANE ARCN1 RAD21 NIBAN2 CSNK2A1 METAP1 CT45A10 OGT PFKL ANLN NF1 SEPTIN9 ZYX CBX3 FAU HADH
CAMK2D CLASP2 CNN2 OGDH RPL22 PSMD5 AHNAK CTNNBL1 NUMB RPS3A SEC24B MYO1B MAPRE1 ANXA6 YTHDC2 NELFB PCNA SEPTIN5 PRMT5 LDHA ATP6V1B2 KIF14 MMS19 IARS2 RPS6
FOXK1 HECTD3 ECPAS CCDC80 CALML5 DDX41 PGAM5 DHX15 DPYSL3 AMPD2 PRP4K SPAG9 FAF2 PAPSS2 NPM3 RELA RPS18 RNF2 CMSS1 PFKM TIAL1 BLVRB DSTN DLG5 TYMS
RABGAP1 CYB5R3 KARS1 CUL3 EIF2A RPS10 RPL3 TNS3 RFC1 FLNC UBE2I CD2AP AURKA CEP131 CKAP5 SASS6 SNX6 AIMP2 TBC1D15 TOP2B THBS1 TSG101 MRE11 DNAJA1 TRIP6
ECI2 SF1 FUBP3 SNX2 SUPT5H MAGEA4 SPRR2F PSMA7 PLK1 COASY RPS19BP1 RPS9 SRP9 GNG12 ANXA5 TUBB6 DHX36 RPS6KB1 TBCE TGFB2 PLOD1 ACSF2 PABPC4 PGM1 PARP14
HNRNPDL DSP CAPN1 ZC3HAV1L NUDCD2 PLEC SRSF6 SERPINE1 RFPL3 RIPK1 CAPNS1 ANXA2 MRPL28 CSTA TOM1 SEC24C IQGAP1 FADS2 PRDX1 TGM3 RP9 CDK11B TRIM28 AP2A2 UBAP2L
NDUFS1 LSM14A PSMD1 L2HGDH H1-4 NUP133 SMG9 MEMO1 EIF4H TTLL12 MCM3 LMNA CDC37 PNN HSPA14 PLCD3 PRPF40A LRRC47 PRPF38B PPP4C COL4A1 PDXDC1 EIF4A3 RPL7 MNDA
CASP14 CCDC14 TPT1P8 HSPD1 IRAK1 CHTOP NUBP1 NUDC RPL24 SNX12 CSNK1D PPP2R5E RARS1 AP2M1 HNRNPH2 ALDH6A1 NCAPD2 RAB35 TAGLN VIM MTHFD1L RO60 USP11 FAM91A1 HAUS5
CEP135 H3C13 SCFD1 NUCLEOLIN CLUH RAP1BL DOK1 POLD1 DSC3 PKN2 CT45A3 CEP78 TUBG1 DOCK7 GTF3C1 POF1B ST13P5 CCT7 IDH1 HNRNPL RPL5 SNRPE PIK3R4 NES TTLL5
LIMS1 DDX11L8 MRPS2 RBM25 PSMA1 MCM2 NOSIP PPA1 SBDS IDH3G RICTOR RPL26 FKBP4 CEP72 MAP7D1 MYO18B KRTAP11-1 ITGAV HNRNPA0 HIP1 PAK2 MRPS34 SHC1 RFPL4A PDHA1
SUB1 PDXDC2P SLC25A3 PDCD6IP RRS1 DAZAP1 HMGN2 RBM14-RBM4 XPO5 STK26 PAICS MRPL53 PGAM4 ILKAP SEC13 CAND1 NOLC1 SLK SSRP1 NT5DC2 S100A9 ACOX1 UBA1 IPO9 MYL6
ASAP1 EIF3M MYL12A TRIM43 OAT METAP2 CEP57L1 LRRC57 NCAPG MASTL NEMF TFAM ERP44 YKT6 WDR6 ALOXE3 LPIN1 RFC4 PRDX5 PGK1 GET4 ZG16B EEF1D BCLAF1 RB1
AARS2 EZR BRIX1 TOMM70 CAV1 SPATS2 TTC1 SF3B6 RNPS1 DLGAP5 CORO1B LAS1L FAR1 ZC3H15 H2AC8 PLAUR SART3 FHL2 SND1 NAA15 PXN CEP57 CKAP4 EEF1A1 WIPI2
NME2P1 ZC3H11A COPG2 OGA KIF15 MRPS5 TFRC FASN CTSG GAPVD1 HSPH1 PAFAH1B3 MTREX EPB41L2 FABP5 YWHAZ NAT10 LIG1 CCT2 MSN RPL34 GPX8 RAB1A TPI1 GANAB
DLD IGF2BP2 RPS6KA1 BMP1 RAE1 PSMB6 EIF2S1 CCZ1B TRIM64C MAGEA10 ACAA1 APOBEC3B RPL32 ANXA1 EIF3H RDH11 ACO1 CNTROB SPAG5 ANKHD1-EIF4EBP3 RPL30 PSMA4 SRP68 IDH3B GART
SYNCRIP AP2A1 UBA5 RPL31 RAP1B SPRR2A RNH1 PRKCA CC2D1A IVD COL16A1 CUL4B GRHPR TFB2M LTN1 ANKHD1 RBBP6 RAC1 TMOD3 NAPG MLH1 TSPYL5 KIF2C EIF5 WDR36
RNMT LIMA1 RPS2 SRSF11 VPS13C APOBEC3H PATL1 AP3M1 PPIB CSTB PRPSAP1 ARGLU1 MRPS17 GCC2 RPS7 OTUB1 IPO4 TSN SEC22B GDF15 GNAI2 APOB MAGEB2 SPRR2E RBM4
PTCD3 CNP TIPRL HMGB1 PPP2R1B NUDCD1 RTCB NSDHL XPOT YES1 DIAPH1 SEPTIN10 MRPL24 PDIA3 PCBP1 TPM4 GSDME EIF4A2 ABCF3 HNRNPA1L3 PPM1G PITPNB KRTAP13-4 MCM4 PPIF
PSMD12 FSCN1 SHROOM3 KIF11 CTNND1 HDLBP FUBP1 SULT1A3 SNRNP200 COPG1 LRPPRC PKM AP3B1 TXNRD1 ITGB1 ASNS SMC2 BUD31 EEF1B2 MAP1S RPL4 SEC23IP RPS5 NUP107 PPIG
MDK MUC5AC USP9X ACADVL EIF2B2 STRAP PDS5A IDH3A PMPCB LTF TRIM43B FN1 AACS IARS1 PIK3C2A BAIAP2L1 ALDOA ARFGAP1 NIPSNAP2 ARL6IP4 MICALL1 ZNF638 HSPG2 CSE1L DKC1
PPP2R5D NUDT10 EFTUD2 NCOA4 BRD2 RBMX VPS28 PCM1 RPS8 IRGQ HNRNPM EFHD2 DDX21 GTF2F1 G6PD ARAP1 EIF4E STIP1 USP7 S100A7P3 ATP5F1A TUBA3D SMARCC1 NASP UQCRC2
PPP6R3 ACTR1A SAR1B KIFC1 ILF2 RPS27 HAT1 ZW10 DARS2 RAP2B LARP4 YWHAE SRGAP2 VPS4B XRCC6 RPL21 CDC42BPB HNRNPF TMEM263 ARHGAP29 RSRC1 CEP97 GSDMD MAGEA8 KIF4B
MAGEA6 LUC7L2 CYRIB GIPC1 GLS RPL38 CLIC4 PLS3 FDXR SEC31A SARS2 HSPA5 ATIC USP32 SON WNK1 NFKB2 SMCHD1 EXOC6B CSNK2A3 NQO1 GSPT1 FAM133A SQLE MRPS9
ANXA7 ARHGEF2 EDC3 TFCP2 MRPL46 UBE2L5 CTSD RTF1 TAF7 ATAD3A FUS JUP CYC1 BRAT1 CALR UBXN7 KRT18 SNW1 VPS53 RUVBL1 TOPBP1 ARVCF MACROH2A1 CACYBP CDC42
TLN1 ERAL1 IL18 DNAJA2 H3C14 GEMIN5 RACK1 RPSA EIF3D TPR RPL23A DDX54 MAPK14 EIF5AL1 EIF4B GTF2I MYLK NAPA EHD4 CNOT12 GSTP1 PRKCD CTNNA2 SCGB2A2 MYBBP1A
U2AF1 RPL37AP8 NUP155 RRP1B DDX46 SRSF2 BRAP APRT SPRR2B YWHAQ USP5 NDUFV1 JMJD6 WDR1 EXOC5 APOBEC3D ISOC1 EIF1B PRKAR2A GTPBP4 DMBT1 MIB1 CTTN BTAF1 DCTN1
PHLDB1 FTL RPS15A MCM5 MAGEA11 SMAD3 NACA DDX47 MKI67 RALY HSPBP1 CLTC ETFB EEF1A1P5 OXSR1 RBM14 TRIM33 ARG1 ERBIN HSP90B2P ADRM1 SDHB KDM3B PGD RPL12
TUBB3 MGST3 ATP6V1C1 CDV3 YTHDF2 SRSF7 ALDH4A1 NUP160 HUWE1 RAB3GAP1 DDX50 G3BP1 MDH2 HNRNPR YTHDF3 CCDC77 PDLIM5 TRIM49B CT45A1 TRIM49 MDC1 TIGAR LAP3 TJP1 SHMT2
MAGOHB NHLRC2 SMARCA4 GALE DDX1 PAK1 VAPA EIF2B3 MAGEB1 ALYREF S100A8 TARS1 HSPB1 RPL8 DST OCIAD2 UBA6 PPID PABPN1 TUBA3C FBXL18 SHCBP1 RAD50 DHX9 SAFB
GALK1 MAPK3 DHX30 EXOSC10 ADAR NOP10 MIF GNAI3 CSTPP1 DDX6 IST1 RPS16 GTF3C5 CCAR1 S100A7A HSP90AA1 HNRNPUL1 ZRANB2 UBE2L3 LTBP4 ATAD3B EIF3A EXOC1 RRM1 MPG
LGALS1 FKBP8 RRM2 SF3B3 AARS1 RCC1 IPO7 SRP14 DUSP3 COPB1 S100A14 TGFB1I1 LLGL1 CT45A6 RIPOR1 RPL29 RAN HEBP1 RRP12 AHCYL1 CANX DBN1 GSK3B OXCT1 FTH1
AK4P3 CDC16 HNRNPLL TRIM51 YTHDF1 UNC13D S100A16 RCC2 BRD4 VPS51 RBP1 PDCD11 HACD3 PPP1CA MAP3K20 QSOX1 RAB10 TBCD EIF3E TUBA1C ILK EHD1 PRPS1 CAMSAP2 ACADM
COIL H1-2 PPP2CA PPP1CB SRSF4 CARS1 SACS XRN1 HNRNPC P4HB HSPA9 TUBB4A ST13P4 TUBAL3 BABAM2 LBR PICALM HEATR1 MSH2 GSTK1 SURF4 MAGEA3 MRPS30 VPS26A PTRH2
NNMT TST ZCCHC17 SCGB2A1 TPX2 UBE4B VARS1 PSMD2 RECQL RNF213 SYMPK NAP1L1 UGP2 CHD1L TAMM41 IQGAP3 MACROH2A2 TBC1D1 SUPT16H GFPT1 RHOG MTCL1 HTATSF1 RANBP2 GLIPR2
NOP2 RPSA2 USP14 H1-0 CNBP PFN2 CALD1 CIT NPLOC4 SMC4 UPF1 DTYMK MTPAP CT45A5 HDAC1 PRKACA CDC20 RPS13 VPS18 POLR3A TUBGCP3 COL4A2 SLIRP PKP2 PAIP1
SEPTIN11 RPS3 CCZ1 DNM1L COL1A1 DEK PPP1CC BROX H2AC7 NMT1 HARS2 POC5 TNPO1 PARD3 KIF20A TBC1D23 EDC4 EPRS1 SNU13 RPL37A TRIM51G MTA2 TTK RAPH1 HNRNPCL1
DGKA GSDMA SUN1 CTNNB1 KIFBP METTL13 EIF5B SCP2 ACIN1 CAPN2 HMCES RPL15 CCT8 RRAS2 SNX3 SLC25A13 INPPL1 VTA1 CUL2 LONP1 UBXN6 PSMC5 ATL3 RPL11 DNAJC9
PLIN3 NFKB1 MYL12B ABCE1 THUMPD3 H2AZ2 BUB3 EIF2B4 BAZ1B PUF60 PRIM2 HNRNPA1 VAT1 MBNL1 NAA10 OFD1 ASPSCR1 CCNB1 FHL1 PYHIN1 ARMC8 PSMC4 RPS29 NUP205 CYFIP1
SULT1A1 CDC5L TGM2 YWHAB SNRPD2 NOG RAB3GAP2 TWF1 FDFT1 YARS2 NPM1 TMEM33 CHORDC1 SMARCAD1 ARL3 TIMM44 PFN1 MTHFD2 PRPF19 PYCR2 CT45A9 MATR3 XAB2 C2CD3 MOB1A
ATP6V1A IGBP1C DYNC1LI1 MFGE8 RPLP0P6 DTX3L SBSN SEC61B PRKRA PRPF6 CPSF6 ZC3HAV1 COL6A1 SCYL1 EPB41L3 FLNB JCHAIN MRPL1 HNRNPCL4 HACL2 TAGLN2 NME2 SRM PA2G4 PSMD13
SEC24D H1-10 RPF2 GCLM KLC2 BLVRA CEP68 CT45A7 CCT6A BORCS6 NOC2L NRBP1 TOMM34 CSK SGPL1 HNRNPUL2 SERPINB4 PCBP4 SERPINB3 NARS1 KIAA0753 GCN1 SNURF PALLD SUMO1
TAX1BP1 FKBP3 RPS15 UGDH HNRNPU RPL27A CCT3 ARF6 PELO GLUD1 EDIL3 IGFBP2 MRPS7 NIPSNAP1 MTCH2 U2AF2 SRSF5 TOP2A DECR1 TXLNA SFN NUP214 SPTBN1 SEC16A PDHB
CS HSP90AB1 COMT NUP93 HDAC2 HABP2 STAT2 LUC7L HEATR3 SRP72 ALDH1B1 CCP110 TRA2B PIP4K2C MRPL38 WDR90 DRG2 HMGA1 VDAC2 FARSB PRPF8 GRWD1 RPL13 ATOH1 SYNE2
RPL18 CCN1 RPS27L EIF4G1 COPS6 CTPS1 CMPK1 TUBB2B RFPL4AL1 DDX39A FERMT2 EIF4A1 OLA1 ELAVL1 AP1G1 ETFA KTN1 EIF4G2 RPS21 LRRC59 RPS4X CORO7 USP10 EEF2 BYSL
DCAF7 CORO1C TFB1M TUBB4B SPICE1 ECM1 NME7 TRIM64 NDUFA9 CD59 NCAPH DNAAF5 PELP1 GTF2E1 SPRR2G U2SURP XPNPEP1 SRPRA ARPC3 LASP1 CEP120 ENAH NEK9 SPC25 POLR2B
DSG1 EXOC7 EIF3I STAM CT45A8 PTGES3 SLC25A5 AHSA1 CSRP2 FBN1 ERCC6L AIP PSME1 TCERG1 CEP41 RBM3 NKAPD1 PAFAH1B2 MMACHC RAB1C UBTF CAMK2G HADHB TPM1 EZHIP
AGPS MRPL37 MSH6 RPL17 SSX2IP RUVBL2 PFKP PRDX3 WAPL DHX16 PRPF38A AIMP1 NTPCR CTNNA1 TTC27 SQSTM1 DDX20 UBE2M TCP1 PHB1 PRKD2 RPL7A MAP1B ATP5F1B RAB7A
TBC1D31 TRA2A PCMT1 ABCF2 SEH1L NDC80 SNX4 STAT6 GET3 NEDD1 SCAF1 PSIP1 CEP128 MAPK1 GSTM3 PRC1 ATXN2L ARPC4 GNB2 KRTAP13-2 CDK6 ARF1 TPT1 HNRNPD ANAPC7
SCRIB BAG3 DDB1 FABP5P3 ACTR2 RPN1 NOP56 METTL2A SNRPGP15 PCBP2 RPS26 CDK11A EGFL7 TRIM77 PMPCA HADHA PPIA TRIM64B POR OSBPL10 GIGYF2 RAB13 DYNC1H1 CPSF7 FASTKD4
CMTR1 AHCY PMVK KIAA1328 KPNA3 PRDX2 RPL26L1 COG5 ARHGEF40 LGALS7B MTHFD1 DRG1 SEMA3B SPRR2D LSS RPS28 RNF20 SNRPA SNRNP70 MRPL45 HBS1L YBX1 ACP1 BZW1 ROCK1
USP47 EMG1 GLUD2 TSLIG3B H2AC18 ACO2 UQCRC1 PTPN2 CASP8 SREK1IP1 OGFR RPL35A PARP9 MRPL13 RPL27 DNAJC2 DPYSL2 GALM HSP90AA4P ACACA DBR1 EPS8L2 NOL6 ATP1A1 SUCLA2
PHLDA3 ATXN10 RPL13A CUL5 RPL18A PAPSS1 HNRNPH3 CSDE1 SNRPD3 RBM15 LGALS3 ALOX12B IDH2 MAP2K3 RPL9 HP1BP3 ANXA2P2 KHSRP RANGAP1 PDIA6 SULT1A2 TWF2 CNOT9 SLC25A1 HNRNPH1
DNAJB1 CLASP1 HSPA8 PPFIBP1 ADK SAMHD1 MAP2K1 PABPC3 RTCA POLDIP3 TACO1 CBX5 MYH10 RPS17 NOB1 SULT1A4 FLNA NNT NEK7 AFG3L2 SFPQ NOP58 GNB1 CAD KPNA2
RPLP0 SH3GL1 CDSN ACTR3 ILF3 TXNDC5 TKT TCP11L1 MRPL14 POLD2 FBL DARS1 RBM12 HMGCS1 MRPL11 ACTN4 IGBP1 NUP98 ACAT1 RPL10A ANXA11 SRSF3 YWHAH PDLIM7 EIF3F
PTK2 ACSL3 THY1 RFC3 SNRPN CRABP2 HS1BP3 VCP ARHGDIA ACOT9 ALDH3A2 MAPK8 KPNB1 IMPDH1 SRRT RFC5 COPB2 ATP2A2 NKAP HERC4 CLPX RPS14 DSC1 PSMF1 ARPC5
HSPA1B H2BC13 SEPTIN7 MRPS27 HMGB2 EIF2AK2 KLC1 FAM114A1 EEF1A2 ETHE1 PSMD11 RPL36 SNRPG PTPRF HSDL2 HSD17B10 MYO6 MAPKAP1 LYPLA2 CRKL DDX18 RPS12 MCMBP TSFM CCT5
MCM7 EMD LTBP1 YTHDC1 TPM3 AKAP9 LYZ AZGP1 SEC24A ARFGAP2 LDHB NUMA1 SF3B1 RPL14 DDX17 EPM2AIP1 ZC3H11B PARP1 DHCR7 SACK1D H2BC5 DIAPH3 ATP5PO UBE2D3 MPO
CEP250 HSP90AB3P TUBA1A NME1-NME2 GRSF1 HAL THADA NIN ARPC1B EML4 GBF1 CEPT1 MAP4 PRDX6 NCCRP1 ACAD9 RFPL2 ABCD3 ACTC1 ALDH2 RAB1B PSMC2 CTBP2 SREK1 TRIM49D1
S100A11 PPP2R1A PTPN1 PSMA5 SRP54 ARID3A ARFGAP3 GAMT CARM1 MPST SRSF1 CEP152 SUCLG2 GPS1 TRIM49D2 ARL8B VDAC3 EIF5A SP100 GDI2 XRCC5 ATXN2 UTP18 RPS23 RPS20
SLTM VPS4A DHRS2 GMPS PTPN23 MACF1 DDX3X ACOT2 WRAP73 BAG2 RBBP4 ALDH7A1 AKR1A1 DNM2 PPIL4 PSMC6 LRRC40 DNAJB4 GMPPA TUBB TAF15 TRIM21 DHCR24 MCM6 KIF2A
TLK2 SPART HM13 ARMC6 UMPS CACTIN MYH9 CWC27 NOL9 IKBKB DDX42 PRMT1 BLMH SART1 MAGEA9B SRRM2 WASHC5 CEP290 ARF5 PBK PABPC1 TTF2 FUCA1 ITGB5 SNX8
IPO11 SH3GLB1 RAB2A PGM3 VRK2 CEP55 ORC5 CPNE3 HSP90B1 TARDBP SLAIN2 NDUFA10 PUM1 LANCL2 HCFC1 H3C15 PLAA FNDC3A CDC123 CNN3 MAPRE2 SMARCA5 ATP5F1C API5 GSN
NSUN2 CAP1 ARFGEF2 RRP1 TCOF1 DYNC1I2 ATAD3C KRTAP13-1 ALMS1 H2AC19 ECHS1 BCCIP NONO COPA RIN1 CHERP PHGDH UBE2Z ACLY TRAP1 HNRNPK MRPL3 DYNLL1 APEX1 CCDC138
MCTS1 CEP192 KIF5B LGALS7 DDX19A SMPDL3B RPS27A SF3A3 SAR1A RRM2B IPO5 NTMT1 USO1 FAM120A IK CAPZB RSRC2 MAGEB4 CCAR2 SRSF9 NSF DBNL HMMR RRBP1 TFG
YWHAG LMNB2 F13A1 TUFM CDK5RAP2 SARNP QRICH1 RPL19 ACOT1 SERBP1 RPL6 CWF19L1 EIF2S3 LUC7L3 DDX12P UBAP2 SNX27 CBR1 TUBA1B AAAS HNRNPA3 EXOSC4 PSMD4 RTRAF MAK16
FXR1 VCL CKAP2 EIF3CL DDX11 H1-1 BPNT1 TRIM25 KIF7 XRN2 DDX5 CNOT1 VDAC1 XPO1 SLC25A10 PSMG1 SERPINH1 DSG2 PKP1 BAIAP2 GSTO1 STAT1 RPS25 RSL1D1 HLTF
ACTN1 TRIM49C NXF1 PES1 NIFK UAP1 SLC3A2 ARAF NUBP2 RFPL1 ARHGEF1 KPNA1 HEATR6 ABCF1 PPP1R13L GOLGA2 EIF2B5 STAT3 TUBA4A SNRPD1 AAK1 SMAP1 SPR NUP88 MAGED2
UFD1 TUBGCP2 KPRP RPAP1 BOP1 PPME1 CAPZA1 SRSF10 HSPA4 CDK2 GNAS TXN CSRP1 TK1 ALDH18A1 SCRN1 METTL2B NAP1L4 DIS3 CAPRIN1 ACTB NELFCD BAG6 FAM133B ODF2
ATG3 ABCF2-H2BK1 SNRNP27 TMPO NDRG3 MTOR ACTG1

Gene set: PMC8871389-elife-70726-supp1.xlsx-U2OS - ATM KO V WT - INS-Gene Name ATM
Study: PMC8871389
